microRNA set: WP237 Glucocorticoid & Mineralcorticoid Metabolism
Species: Homo sapiens
Database: miEAA, miRWalk Pathways mature

microRNAs (2):
hsa-miR-26b-5p, hsa-miR-335-5p
